# TP53

Organism: Homo sapiens
Source: Enrichr library BioPlex 2017
Set type: proteins that physically interact with the named protein or belong to its complex
Resource: http://bioplex.hms.harvard.edu/

Genes (13):
- MDM2 (MDM2 proto-oncogene)
- FAM111A (FAM111 trypsin like peptidase A)
- CELA2B (chymotrypsin like elastase 2B)
- CUL9 (cullin 9)
- MDM4 (MDM4 regulator of p53)
- ABRAXAS2 (abraxas 2, BRISC complex subunit)
- CUL7 (cullin 7)
- HOMER3 (homer scaffold protein 3)
- RORC (RAR related orphan receptor C)
- FBXW7 (F-box and WD repeat domain containing 7)
- AURKA (aurora kinase A)
- HNF4A (hepatocyte nuclear factor 4 alpha)
- GPR156 (G protein-coupled receptor 156)
